Organism: Homo sapiens
Source: Human Phenotype Ontology gene annotations

Genes with this phenotype in their diseases (2):
- BCOR (BCL6 corepressor): microphthalmia, syndromic 2 (OMIM:300166, 3/3)
- IPO8 (importin 8): VISS syndrome (OMIM:619472, 1/7)

Phenotype: Contracture of the proximal interphalangeal joint of the 2nd toe
The proximal interphalangeal joint of the 2nd toe cannot be straightened actively or passively.
Identifier: HP:0100348
Synonyms: Camptodactyly of the 2nd toe; Camptodactyly of the second toe
Parent terms: is a Camptodactyly of toe; is a Flexion contracture of the 2nd toe
